Kinase: STK19 (winged helix repair factor 1)
Species: Homo sapiens
Database: KEA3, STRING library
Content: functional partners from STRING

Associated proteins (282):
A1BG-AS1, LY6G5C, NEU1, MMP28, CA1, APOM, PSORS1C1, CSNK2B, HIRA, GABRG1, GPR107, TNFRSF25, HSD17B6, NRAS, PTPN14, SPECC1, TNC, SACK1H, LSM2, AP2M1, ABCF1, KIF25, HAUS3, C4B, IP6K2,
HIBCH, EXOSC6, CRH, MAS1L, SNX31, CYRIB, NDUFA6, CYP11B2, LACTB, VWA7, DECR2, MC2R, ETFA, BTNL2, FOCAD, C6orf47, C3orf18, ARSB, HLA-DRA, GLI4, PHF3, MRGPRX4, SMIM2, RAF1, PREX2,
TRRAP, MITF, ATP6V1G2, ZNF707, HSD11B2, HLA-B, RBM6, SLC25A30, MSH5, APBB3, LY6G6C, PRSS57, PRRT1, SPAG16, KIFC3, EGF, EZH2, HLA-DQA2, PTEN, CXCL8, IER3, SH2D3C, REN, SLC20A2, PCDHGA2,
TSSK1B, TNXB, CLPTM1, NMS, GPR17, PBX2, MTG2, SPANXA1, C4A, BCL2A1, INTS2, CA9, EGFL7, GPSM2, PGF, BAG6, PRAME, HLA-A, PPP6C, ABHD16A, SPANXA2, RPS21, EGFL8, OR2H2, GNA11,
CFB, SCAF4, TNF, ERVFRD-1, TP63, FBXW7, PSG4, ARFGAP3, EXOSC4, KIFC1, LRRC14, SLC44A4, GNAQ, FAM168A, SLC29A1, SMU1, ACO2, CYP19A1, RARS1, TJAP1, B2M, SCAF8, EXOSC3, DXO, SPOCK3,
AGER, TPH1, HLA-DRB1, ELN, PIGZ, GRM3, CDKN2A, TRIQK, HRAS, HLA-DQB1, CYP17A1, PIK3CA, DST, HTN3, EXOSC8, LY6G5B, CNTRL, SP3, INTS12, MC1R, LUZP2, CYP21A2, EXOSC7, PEX10, RNASEH1,
FN1, ERBB4, MAP3K9, C1orf35, CYTH2, CELSR3, POM121L1P, TXN, GRIN2A, LMTK3, GABRA2, IDH1, OXNAD1, TUSC3, DCP2, ACSBG1, CYP11B1, CYP11A1, SFTA2, RNF5, CDK4, COL17A1, GPSM3, YEATS2, ACSM2B,
XRN2, HLA-DQB2, ABAT, CLIC1, KIR2DL4, SUFU, TAP2, DPH3, PREX1, PPIG, FKBPL, SH2D3A, GLO1, GPSM1, CCNL2, STK31, LIG3, IMPDH1, CRISPLD2, POLE, MCCD1, TERT, KIT, OR2H1, INTS15,
TRIP11, BLNK, TRIM58, LEMD2, HLA-DOB, MYCN, ENPP4, DRC2, PTCH1, DORIP1, SNHG32, XIRP2, TACC1, PM20D2, OTOR, KIF17, KNSTRN, BCHE, SAMD4B, NOTCH4, EPB41L4B, TP53, IZUMO4, POLR2G, PROC,
SPANXB1, HLA-DOA, MAGT1, MAP2K1, SF3B4, PNLIP, POLR3D, LATS1, DNAJC24, ABTB1, SPDEF, CNOT9, BBX, SAPCD1, RPP21, EXOSC1, MPIG6B, MRGPRX1, C2, MAK, MRGPRX2, CDV3, KIFC2, SKIC2, PPP1R18,
C12orf57, WDR97, STK39, SLC20A1, CCDC137, LRRC24, PPT2, NELFE, HLA-C, ATF6B, DAP3, HNRNPCL1, MRPL58, WAC, ERVV-2, VARS1, OR5V1, POMC, MRGPRX3, OR10C1, EXOSC5, PSMB9, ULK4, LYPLAL1, PPP2R3C,
ERVW-1, ARID2, ZBTB12, GCM2, ARFGAP1, CYB5D1, ABRAXAS2
